Decreased fertility in males
Homo sapiens, Human Phenotype Ontology gene annotations

Identifier: HP:0012041
Parent terms: is a Decreased fertility
Child terms with annotated genes: Male infertility (223)

Genes with this phenotype in their diseases (32):
- PALB2 (partner and localizer of BRCA2): Fanconi anemia (ORPHA:84, occasional)
- FANCA (FA complementation group A): Fanconi anemia (ORPHA:84, occasional)
- BRIP1 (BRCA1 interacting DNA helicase 1): Fanconi anemia (ORPHA:84, occasional)
- CYB5A (cytochrome b5 type A): 46,XY difference of sex development due to isolated 17,20-lyase deficiency (ORPHA:90796, frequent)
- FANCC (FA complementation group C): Fanconi anemia (ORPHA:84, occasional)
- PDE11A (phosphodiesterase 11A): Carney complex (ORPHA:1359, occasional)
- HSD3B2 (hydroxy-delta-5-steroid dehydrogenase, 3 beta- and steroid delta-isomerase 2): Congenital adrenal hyperplasia due to 3-beta-hydroxysteroid dehydrogenase deficiency (ORPHA:90791, frequent)
- RAD51 (RAD51 recombinase): Fanconi anemia (ORPHA:84, occasional)
- MAD2L2 (mitotic arrest deficient 2 like 2): Fanconi anemia (ORPHA:84, occasional)
- FANCM (FA complementation group M): Fanconi anemia (ORPHA:84, occasional)
- FANCF (FA complementation group F): Fanconi anemia (ORPHA:84, occasional)
- BRCA1 (BRCA1 DNA repair associated): Fanconi anemia (ORPHA:84, occasional)
- ERCC4 (ERCC excision repair 4, endonuclease catalytic subunit): Fanconi anemia (ORPHA:84, occasional)
- FANCI (FA complementation group I): Fanconi anemia (ORPHA:84, occasional)
- BRCA2 (BRCA2 DNA repair associated): Fanconi anemia (ORPHA:84, occasional)
- ALMS1 (ALMS1 centrosome and basal body associated protein): Alström syndrome (ORPHA:64, occasional)
- CYP17A1 (cytochrome P450 family 17 subfamily A member 1): 46,XY difference of sex development due to isolated 17,20-lyase deficiency (ORPHA:90796, frequent)
- FANCE (FA complementation group E): Fanconi anemia (ORPHA:84, occasional)
- AIP (AHR interacting HSP90 co-chaperone): Prolactinoma (ORPHA:2965, very frequent)
- FANCD2 (FA complementation group D2): Fanconi anemia (ORPHA:84, occasional)
- XRCC2 (X-ray repair cross complementing 2): Fanconi anemia (ORPHA:84, occasional)
- UBE2T (ubiquitin conjugating enzyme E2 T): Fanconi anemia (ORPHA:84, occasional)
- FANCG (FA complementation group G): Fanconi anemia (ORPHA:84, occasional)
- CDH23 (cadherin related 23): TSH-secreting pituitary adenoma (ORPHA:91347, frequent); Prolactinoma (ORPHA:2965, very frequent)
- FANCL (FA complementation group L): Fanconi anemia (ORPHA:84, occasional)
- RFWD3 (ring finger and WD repeat domain 3): Fanconi anemia (ORPHA:84, occasional)
- SLX4 (SLX4 structure-specific endonuclease subunit): Fanconi anemia (ORPHA:84, occasional)
- PRKAR1A (protein kinase cAMP-dependent type I regulatory subunit alpha): Carney complex (ORPHA:1359, occasional)
- FANCB (FA complementation group B): Fanconi anemia (ORPHA:84, occasional)
- RAD51C (RAD51 paralog C): Fanconi anemia (ORPHA:84, occasional)
- MEN1 (menin 1): Prolactinoma (ORPHA:2965, very frequent)
- FAAP100 (FA core complex associated protein 100): Fanconi anemia (ORPHA:84, occasional)

Further genes annotated to more specific terms (219):
ACR, ACTL7A, ACTL9, ADGRG2, AK7, AK9, AKAP3, AMH, AMHR2, AR, ARMC12, ARMC2, ATG4D, AURKC, BLM, BPY2, BRAF, BRDT, BRWD1, C14orf39, CATIP, CATSPER1, CATSPER2, CATSPERT, CCDC146,
CCDC34, CCDC39, CCDC40, CCDC62, CCIN, CCNO, CDC14A, CDY1, CDY2A, CEACAM3, CEACAM6, CEP112, CFAP206, CFAP221, CFAP251, CFAP298, CFAP300, CFAP43, CFAP44, CFAP47, CFAP52, CFAP54, CFAP58, CFAP61, CFAP65,
CFAP70, CFAP74, CFTR, CLCA4, CLDN2, CLXN, CT55, CTNS, CYLC1, CYP19A1, DAW1, DAZ1, DAZ2, DAZ3, DAZ4, DCTN4, DDX3Y, DHX37, DNAAF1, DNAAF11, DNAAF19, DNAAF2, DNAAF3, DNAAF4, DNAAF5,
DNAAF6, DNAH1, DNAH10, DNAH11, DNAH12, DNAH17, DNAH2, DNAH5, DNAH7, DNAH8, DNAH9, DNAI1, DNAI2, DNAJB13, DNAL1, DNALI1, DNHD1, DPY19L2, DRC1, DRC2, DRC4, DZIP1, EDNRA, FBXO43, FCGR2A,
FKBP6, FOXJ1, FSIP2, GALT, GAS2L2, GATA4, GCLC, GCM2, GCNA, GGN, GSTM3, HFE, HMOX1, HSFY1, HYDIN, IFT74, IQCN, KASH5, KCNN4, KCNU1, KDM5D, KLHL10, LHCGR, LRRC23, LRRC56,
M1AP, MAP2K1, MAP3K1, MCIDAS, MEIOB, MIF, MNS1, MOV10L1, MSH4, MSH5, NEK10, NME5, NME8, NR0B1, NR5A1, NUP210L, ODAD1, ODAD2, ODAD3, ODAD4, OFD1, PDHA2, PLCZ1, PMFBP1, PNLDC1,
PPP2R3C, PRY, PRY2, PTPN11, QRICH2, RBBP7, RBMY1A1, RNF212, RPGR, RPL10L, RPS4Y2, RSPH1, RSPH3, RSPH4A, RSPH9, SEPTIN12, SERPINA1, SHOC1, SLC11A1, SLC26A8, SLC26A9, SLC6A14, SLC9A3, SOHLH1, SOX9,
SPACA1, SPAG1, SPAG17, SPATA16, SPATA22, SPEF2, SPINK2, SRY, SSX1, STAG3, STK33, STK36, STRC, STX1A, SUN5, SYCE1, SYCP2, SYCP3, TAF4B, TDRD9, TEKT3, TERB1, TERB2, TEX11, TEX14,
TEX15, TGFB1, TSGA10, TSPY1, TTC12, TTC29, USP26, USP9Y, VAMP7, VCY, WDR19, WT1, WWOX, XKRY, ZFPM2, ZMYND10, ZMYND15, ZPBP, ZSWIM7
